molybdopterin molybdotransferase activity
Gallus gallus, Gene Ontology annotations

Catalysis of the reaction adenylyl-molybdopterin + molybdate = molybdenum cofactor + AMP.

Identifier: GO:0061599
Parent terms: is a transferase activity
Aspect: molecular function
Evidence codes: IBA biological aspect of ancestor; IEA electronic annotation; ISS sequence or structural similarity

Genes annotated directly (1):
- GPHN (gephyrin): enables, IEA; IBA; ISS
